TG(22:1(13Z)/20:3(5Z,8Z,11Z)/18:4(6Z,9Z,12Z,15Z))
Homo sapiens, Harmonizome dataset HMDB Metabolites of Enzymes

Link: http://www.hmdb.ca/metabolites/HMDB51623
Set type: metabolite
Association: protein-metabolite associations by manual literature curation
Measurement: association by literature curation

Genes (34):
- PNPLA4 (patatin like domain 4, phospholipase and triacylglycerol lipase)
- LIPC (lipase C, hepatic type)
- CD36 (CD36 molecule (CD36 blood group))
- CPT2 (carnitine palmitoyltransferase 2)
- APOE (apolipoprotein E)
- MOGAT2 (monoacylglycerol O-acyltransferase 2)
- MOGAT1 (monoacylglycerol O-acyltransferase 1)
- CES1 (carboxylesterase 1)
- LIPA (lipase A, lysosomal acid type)
- APOB (apolipoprotein B)
- PNPLA3 (patatin like domain 3, 1-acylglycerol-3-phosphate O-acyltransferase)
- APOC3 (apolipoprotein C3)
- APOA4 (apolipoprotein A4)
- LIPE (lipase E, hormone sensitive type)
- MGLL (monoglyceride lipase)
- PNLIPRP2 (pancreatic lipase related protein 2 (gene/pseudogene))
- APOA1 (apolipoprotein A1)
- LIPF (lipase F, gastric type)
- CEL (carboxyl ester lipase)
- PLB1 (phospholipase B1)
- LIPG (lipase G, endothelial type)
- CPT1A (carnitine palmitoyltransferase 1A)
- SLC27A1 (solute carrier family 27 member 1)
- DGAT2 (diacylglycerol O-acyltransferase 2)
- DGAT1 (diacylglycerol O-acyltransferase 1)
- MTTP (microsomal triglyceride transfer protein)
- CPT1B (carnitine palmitoyltransferase 1B)
- APOA5 (apolipoprotein A5)
- MOGAT3 (monoacylglycerol O-acyltransferase 3)
- CETP (cholesteryl ester transfer protein)
- PNLIPRP1 (pancreatic lipase related protein 1)
- PNLIP (pancreatic lipase)
- LPL (lipoprotein lipase)
- P4HB (prolyl 4-hydroxylase subunit beta)
